# removal of superoxide radicals (GO:0019430)

Organism: Mus musculus
Source: miEAA, GO Annotations indirect mature

microRNAs (33):
mmu-miR-10a-5p, mmu-miR-10b-5p, mmu-miR-1192, mmu-miR-1195, mmu-miR-124-3p, mmu-miR-129-5p, mmu-miR-139-5p, mmu-miR-15a-5p, mmu-miR-1955-5p, mmu-miR-1b-5p, mmu-miR-21a-5p, mmu-miR-298-5p, mmu-miR-3065-5p, mmu-miR-3082-5p, mmu-miR-3089-5p, mmu-miR-3090-3p, mmu-miR-3102-3p, mmu-miR-339-5p, mmu-miR-450b-5p, mmu-miR-466b-3p, mmu-miR-466c-3p, mmu-miR-466f-3p, mmu-miR-466i-3p, mmu-miR-466m-3p, mmu-miR-466o-3p,
mmu-miR-466p-3p, mmu-miR-495-3p, mmu-miR-5113, mmu-miR-665-3p, mmu-miR-668-3p, mmu-miR-706, mmu-miR-713, mmu-miR-759
